Organism: Homo sapiens
Source: Gene Ontology annotations
Aspect: biological process
Evidence codes: IEA electronic annotation; ISS sequence or structural similarity

Genes annotated directly (1):
- TRPA1 (transient receptor potential cation channel subfamily A member 1): involved in, IEA; ISS (has input (E)-cinnamaldehyde) PMID:25605129

GO term: cellular response to food
Any process that results in a change in state or activity of a cell (in terms of movement, secretion, enzyme production, gene expression, etc.) as a result of a food stimulus; food is anything which, when taken into the body, serves to nourish or build up the tissues or to supply body heat.
Identifier: GO:0071240
Parent terms: is a response to food; is a cellular response to chemical stimulus
